Organism: Homo sapiens
Source: Probes & Drugs

Targets (7):
- ADRA2A (adrenoceptor alpha 2A): biochemical pActivity 8.34
- ADRA2B (adrenoceptor alpha 2B): biochemical pActivity 7.77
- FFP: biochemical pActivity 4.05
- CYP2A5: biochemical pActivity 4.13
- ALOX12 (arachidonate 12-lipoxygenase, 12S type): biochemical pActivity 4.4
- ADRA2C (adrenoceptor alpha 2C): biochemical pActivity 8.48
- CYP2A6 (cytochrome P450 family 2 subfamily A member 6): biochemical pActivity 4.6

Compound: NAPHTHALENE
